Organism: Homo sapiens
Source: Human Phenotype Ontology gene annotations

Genes with this phenotype in their diseases (8):
- COL4A6 (collagen type IV alpha 6 chain): X-linked Alport syndrome-diffuse leiomyomatosis (ORPHA:1018, frequent)
- COL4A5 (collagen type IV alpha 5 chain): X-linked Alport syndrome-diffuse leiomyomatosis (ORPHA:1018, frequent)
- ITCH (itchy E3 ubiquitin protein ligase): Syndromic multisystem autoimmune disease due to Itch deficiency (ORPHA:228426, occasional)
- FASLG (Fas ligand): autoimmune lymphoproliferative syndrome type 1 (OMIM:601859)
- DOCK11 (dedicator of cytokinesis 11): autoinflammatory disease, multisystem, with immune dysregulation, X-linked (OMIM:301109, 2/10)
- CD247 (CD247 molecule): immunodeficiency 25 (OMIM:610163, 1/2)
- FAS (Fas cell surface death receptor): autoimmune lymphoproliferative syndrome type 1 (OMIM:601859)
- CASP10 (caspase 10): autoimmune lymphoproliferative syndrome type 2A (OMIM:603909)

Phenotype: Anti-smooth muscle antibody positivity
The presence in serum of antibodies against smooth muscle.
Identifier: HP:0003262
Synonyms: Smooth muscle antibody positive; Smooth muscle antibody positivity
Parent terms: is a Autoimmune antibody positivity
